Set: small ribosomal subunit (GO:0015935)
Species: Caenorhabditis elegans
Database: WormEnrichr library GO Cellular Component AutoRIF
Set type: genes linked to the term through PubMed papers that mention both

Genes (14):
- kin-3 (Casein kinase II subunit alpha)
- par-5 (14-3-3 domain-containing protein;14-3-3-like protein 1)
- eif-2beta (Eukaryotic translation initiation factor 2 subunit 2)
- skn-1 (BZIP domain-containing protein;Protein skinhead-1)
- let-756 (Protein let-756)
- kin-10 (Casein kinase II subunit beta)
- ftt-2 (14-3-3 domain-containing protein;14-3-3-like protein 2)
- mrpl-36 (Ribosomal protein)
- eral-1 (GTPase Era, mitochondrial)
- hsp-70 (Heat shock protein 70)
- F15E6.3 (Glycine-rich cell wall structural protein)
- pal-1 (Homeobox protein pal-1)
- rps-16 (Small ribosomal subunit protein uS9)
- daf-16 (Forkhead box protein O)
